# KIAA0930

Organism: Homo sapiens
Source: miEAA, NPInter mature

microRNAs (3):
- hsa-miR-1251-5p
- hsa-miR-423-5p
- hsa-miR-9-5p
